# erbstatin analog

Organism: Homo sapiens
Source: DSigDB
Evidence: PubChem bioassay activity

Targets (7):
- ALDH1A1 (aldehyde dehydrogenase 1 family member A1): Potency 28.1838 uM
- EHMT2 (euchromatic histone lysine methyltransferase 2): Potency 2.8184 uM
- GEM (GTP binding protein overexpressed in skeletal muscle)
- GNAI1 (G protein subunit alpha i1)
- IDH1 (isocitrate dehydrogenase (NADP(+)) 1)
- RGS12 (regulator of G protein signaling 12)
- TDP1 (tyrosyl-DNA phosphodiesterase 1): Potency 0.7308 uM; Potency 1.1582 uM
